Organism: Homo sapiens
Source: ChEA3 tissue library, urinary
Content: genes co-expressed with the factor in samples of this tissue

Co-expressed genes (300):
TMEM35A, TNRC6C, AC022182.2, LRP6, RANP4, TUBB8P6, NPM1P49, HS6ST1P1, CBX3P4, EIF3EP1, UBE2HP1, CCT6A2P, SHISAL2B, HNRNPKP1, HNRNPH1P2, RP3-417G15.1, CRIP3, H4C12, RP11-164H5.1, POTEKP, RP11-30M20.1, PKP4P1, HNRNPA1P18, RP11-514O12.4, RP11-23F23.3,
ANP32BP1, RP11-572M11.2, HNRNPA1P43, RP11-166J22.1, NUCKS1P1, RAP1BP1, YWHAQP7, ACTG1P17, CTB-52I2.4, HMGN2P22, PTMAP2, RP1-241P17.4, EIF4BP7, CTB-95D12.1, RP11-229A12.2, RPL19P14, PHOX2A, RP11-77P16.1, KLHL32, RP3-432I18.1, RP11-804H8.5, PRPF38AP1, AC010095.6, HMGB1P12, HNRNPH1P3,
SNX6P1, ANP32BP3, HNRNPA1P46, MTRNR2L13, NPM1P43, RP11-185N2.1, RP13-75G22.1, PTBP1P, AC079248.1, PAQR9, RP1-146I3.1, ACTG1P21, RPL36AP6, CTA-714B7.4, AC092573.2, DMRTC1B, RP1-91J24.1, NUCLEOLINP2, RP5-837J1.1, B3GNT2P1, RPS20P35, PTMAP1, RP11-829H16.2, RBM8B, SDC4P,
PRR13P4, SEPTIN7P7, RP11-536C10.11, RP11-305L7.5, AC013470.6, CTB-85P21.1, AC009502.1, FABP3P2, H3-5, AC005077.7, DNAJA1P5, AC111200.7, RPLP1P11, TXLNB, AC005795.1, RP11-82H13.2, DNAJB1P1, RP1-182O16.1, FRG1GP, POTEJ, RP11-51O6.1, EIF4A1P10, SRPK2P1, DHX9P1, SEPTIN7P8,
RP11-430C1.2, CALM2P3, ACTBP11, RP11-481K9.4, NPM1P8, PPATP1, WASF4P, PTMAP8, HSPA1L, RP11-1217F2.1, ISCA2P1, RP11-490K7.1, IRAK1BP1, RPL17P51, RANP6, ARL6IP1P1, RPS8P3, RPL7AP66, AKAP17BP, RPL7P5, RP11-147K6.2, RP11-641C17.1, FRG1, RPS4XP21, ALDOAP2,
RP6-218J18.2, RP11-154D3.1, COX11P1, RP11-438L7.3, RPL5P29, RPS4XP17, PKMP4, RP11-32B5.1, AC068137.13, RP11-386M24.4, RPL24P4, UBBP3, RPS23P7, CTD-2200P10.1, AC009413.2, COP1P1, AC104076.2, RP11-161H23.10, SERBP1P6, RP11-295H24.3, CTC-512J14.7, RP11-204K16.1, RP11-325P15.2, GKAP1, RP11-641A6.5,
RPL35P5, UBBP4, RP11-524L6.2, AC009263.2, COX6CP16, MTND5P10, RPS17P2, RP4-775C13.1, DAZAP2P1, GOT2P2, RPS4XP10, RP11-307I14.2, NRF1, VTI1BP1, ARL2BPP2, DMRTC1, TECRP2, RP6-29D12.3, RP4-791C19.1, NDUFB9P2, NPM1P6, RP11-676M6.1, AC010492.2, UBBP1, RP11-722G7.1,
LA16C-60G3.7, GRK6P1, RP11-379K17.2, HSP90AB7P, RP11-241J12.3, HMGB1P30, EEF1A1P17, RP11-699A7.1, RP11-129H15.4, HSP90AB3P, RP11-138H8.4, RPS4XP3, RP11-478H16.1, RP11-126D17.1, MTND3P19, RPL17P20, RP1-144F13.4, RP4-580O19.2, RP3-406A7.3, ABCF2P1, ATP5MC2P1, RPL4P3, XTBD1P1, RAP1AP, RP11-313E4.1,
RP11-446E9.1, AC114755.4, RP11-538P18.1, CTD-2061E19.1, EIF4A1P6, RP11-352B15.5, ST13P18, RP11-389O22.4, RPSAP11, CTC-273B12.7, CSNK1A1L, RPL18P13, AC017079.3, COX6CP10, CTC-448F2.3, RP11-157J24.1, RPL10P1, STK24P1, MRPL2P1, ATP5F1BP1, AC083862.6, RP4-570O12.2, MSNP1, BMPR1AP1, RP11-215P8.1,
AC092638.2, SLC25A5P8, ATP4A, PNKDP1, ACTR3P3, TMED10P1, RP11-672L10.5, RP4-803A2.1, RP11-343B5.1, RPS7P11, DNAJA1P3, AC108039.1, RP11-434I12.5, RPS7P6, EEF1A1P7, COX5BP1, CHCHD3P3, TUBB8, SUCLA2P3, TLK1P1, EEF1B2P2, RP1-136J15.5, AC004854.5, RPS4XP6, HSP90AA6P,
RPS4XP19, RP11-124D2.7, RP11-471J7.1, RPL7AP38, RPS15AP9, RPL34P33, RP3-486I3.4, R3HDM2P2, RPL21P6, RP11-467L13.4, RNF5P1, DYNLL1P3, ACTBP2, ELL2P1, RP11-286H14.4, CCNQP2, AC099535.4, PFN1P11, RP11-759L5.2, RP11-411B10.8, AC079305.5, CTD-2538A21.1, KRT8P10, RP11-440K22.1, RANP3,
RP1-3E10.2, RP11-96C23.12, RP11-416L21.2, RP11-329A14.2, DPP3P2, BTF3L4P3, RP5-836E8.1, KB-1205A7.1, RP11-347H15.2, SLC25A5P5, EEF1GP3, RPL30P14, RP11-347C18.1, PTP4A1P2, AFG3L2P1, HSPA8P14, AC125238.2, NACA3P, HNRNPA3P1, RP11-804M7.2, PGK1P2, PA2G4P1, RPSAP25, RP11-355K23B.1, EEF1A1P38

Transcription factor: PURG (purine rich element binding protein G)
